# myofibrillar myopathy 7(DOID:0080098)

Organism: Caenorhabditis elegans
Source: WormEnrichr library Human Diseases from WormBase 2018
Set type: genes linked to a human disease

Genes (10):
hsp-16.21 hsp-16.1 hsp-16.2 hsp-16.20 sip-1 hsp-16.41 hsp-16.48 hsp-17 hsp-16.49 hsp-16.11
